positive regulation of RIG-I signaling pathway
Bos taurus, Gene Ontology annotations

Any process that activates or increases the frequency, rate or extent of RIG-I signaling pathway.

Identifier: GO:1900246
Synonyms: positive regulation of DDX58 signaling pathway; positive regulation of retinoic acid inducible gene I signaling pathway; positive regulation of RIG-I signalling pathway; up regulation of DDX58 signaling pathway; up regulation of retinoic acid inducible gene I signaling pathway; up regulation of RIG-I signaling pathway
Parent terms: is a regulation of RIG-I signaling pathway; is a positive regulation of pattern recognition receptor signaling pathway; is a positive regulation of intracellular signal transduction
Regulates: positively regulates RIG-I signaling pathway
Aspect: biological process
Evidence codes: IBA biological aspect of ancestor; IEA electronic annotation

Genes annotated directly (1):
- ZC3HAV1 (zinc finger CCCH-type containing, antiviral 1): involved in, IBA

Genes annotated directly: involved in, IEA (5):
- ANKRD17 (ankyrin repeat domain 17)
- DHX58 (DExH-box helicase 58)
- PUM1 (pumilio RNA binding family member 1)
- PUM2 (pumilio RNA binding family member 2)
- TRIM15 (tripartite motif containing 15)
